Migraine Disorders
Homo sapiens, Harmonizome dataset HuGE Navigator Gene-Phenotype Associations

Set type: phenotype
Association: gene-phenotype associations by automated GWAS curation
Measurement: genetic association by text-mining

Genes (200):
BACE1, FUT9, GRM7, TRPC5, HTR2C, PON1, TPH1, SCGB1A1, MTR, SCNN1A, ADARB2, GRIA3, ADRA2B, FMR1, TNFRSF1B, C5, ATP1A2, ASTN2, FGB, IL1A, PRNP, IL9, HCRTR1, MMP9, GRIA2,
HTR2A, CX3CR1, DRD1, ADH1C, F5, SLC1A2, DIDO1, SELP, KCNAB3, HCRTR2, COMT, CSF2, CYP19A1, HTR4, ICAM1, HTR1D, LDLR, IL1RN, SHMT1, DBH, CACNA1A, CD14, SLC6A4, ATP5F1B, CTLA4,
HLA-DRB1, TRPC3, DRD5, NSDHL, AGTR1, HNMT, SERPINE1, TRPC1, CALCA, VWA8, F7, GABRE, DRD3, LTA, TNF, TYMS, GABRQ, KCNG4, VDR, GSTM1, MTHFD1, CYP3A4, VEGFA, VCAM1, GSTT1,
HTR1F, NOTCH4, GRIA4, ROCK2, IL6, ITGB3, MDFI, ANKK1, ACE, HTR1E, MS4A2, KCNN3, AQP4, CCR5, IL10, ESR1, AJAP1, IL4R, RAMP1, HTR5A, EDNRA, MAOA, TSPAN2, F13A1, CCR3,
HTR2B, POLG, AR, LRP1, TH, PRDM16, PHACTR1, NAXE, NOS3, PGR, TCF7, TRPC4, GSTP1, HTR1A, USP9Y, CCL11, DRD2, APOE, HTR7, TRPM7, CXCL12, IL13, AGT, TBC1D7, ADH1B,
HTR6, CPQ, SCN1A, CYP1A2, IL4, STAT6, NOTCH3, PTGS2, TRPM4, RHAG, NGFR, NOS2, MMP16, ADD1, TRPM6, HTR1B, LTC4S, TGFB1, TRPV3, FHL5, MTDH, HFE, EDNRB, F8, DRD4,
SLC25A27, SLC6A3, HRH3, TRPA1, GC, CNR1, MTHFR, IL5RA, FSHR, IRX4, TRPV4, MT-ND4, TRPV2, NNMT, C3, IL1B, F2, STX1A, ESR2, MEP1A, EDN1, MEPE, BDNF, TPH2, GRIA1,
MMP3, MEF2D, NRIP1, NPPA, SELE, SUGCT, TLR4, GNB3, TRPM8, INSR, ITGA2, MAOB, MT-TL1, EFHC1, GABRA3, TNFRSF21, TRPV1, GNAS, KCNK18, TGFBR2, HTR3A, ADRB2, DDC, NOS1, CBS
